peritonitis
Drosophila melanogaster, Alliance of Genome Resources disease annotations

A gastrointestinal system disease that involves inflammation of the peritoneum resulting from perforation of the gastrointestinal tract, which produces immediate chemical inflammation followed shortly by infection from intestinal organisms. Peritonitis can also result from appendicitis, diverticulitis, strangulating intestinal obstruction, pancreatitis, pelvic inflammatory disease, mesenteric ischemia, intraperitoneal blood, barium, or peritoneo-systemic shunts, drains, and dialysis catheters in the peritoneal cavity. The symptoms include abdominal pain and tenderness, fever, fluid in the abdomen, nausea, vomiting and low urine output.

Identifier: DOID:8283
Synonyms: acute generalized peritonitis; primary bacterial peritonitis; primary peritonitis; Retractile mesenteritis; sclerosing mesenteritis; secondary peritonitis
Parent terms: is a Intraabdominal Infections; is a Peritoneal Diseases
Evidence codes: IEA electronic annotation

Associated genes (13):
- Ald1 (Aldolase 1): marker via orthology, IEA based on Aldob (Rno)
- Ald2 (Aldolase 2): marker via orthology, IEA based on Aldob (Rno)
- Atg6 (Autophagy-related 6): marker via orthology, IEA based on Becn1 (Rno)
- betaGlu (beta glucuronidase): marker via orthology, IEA based on Gusb (Rno)
- CG15117 (uncharacterized protein): marker via orthology, IEA based on Gusb (Rno)
- CG43366 (uncharacterized protein): marker via orthology, IEA based on SERPINF1 (Hsa)
- FoxP (Forkhead box P): implicated via orthology, IEA based on FOXP1 (Hsa)
- Mcr (Macroglobulin complement-related): marker via orthology, IEA based on A2m (Rno)
- ry (rosy): marker via orthology, IEA based on Xdh (Rno)
- Spn85F (Serpin 85F): marker via orthology, IEA based on SERPINF1 (Hsa)
- Tehao (tehao): implicated via orthology, IEA based on TLR2 (Hsa)
- Tl (Toll): implicated via orthology, IEA based on TLR2 (Hsa)
- Toll-9 (Toll-9): implicated via orthology, IEA based on TLR2 (Hsa)
